Gene list: URSOLIC ACID
Species: Homo sapiens
Database: Harmonizome dataset DGIdb Drug Targets 2026
Description: A pentacyclic triterpenoid that has formula C30H48O3. (Chemical Entities of Biological Interest Ontology, CHEBI_9908)
Link: https://dgidb.org/results?searchType=drug&searchTerms=URSOLIC ACID
Set type: drug
Association: protein-drug associations by data aggregation and curation
Measurement: association by data aggregation

Genes (12):
- AKR1B10 (aldo-keto reductase family 1 member B10)
- HSD11B1 (hydroxysteroid 11-beta dehydrogenase 1)
- PTPN1 (protein tyrosine phosphatase non-receptor type 1)
- HDAC5 (histone deacetylase 5)
- HDAC4 (histone deacetylase 4)
- HDAC3 (histone deacetylase 3)
- HDAC1 (histone deacetylase 1)
- HDAC6 (histone deacetylase 6)
- GSK3B (glycogen synthase kinase 3 beta)
- PPARA (peroxisome proliferator activated receptor alpha)
- PTGS1 (prostaglandin-endoperoxide synthase 1)
- PTGS2 (prostaglandin-endoperoxide synthase 2)
